Organism: Homo sapiens
Source: Human Phenotype Ontology gene annotations

Genes with this phenotype in their diseases (35):
- ADAMTS10 (ADAM metallopeptidase with thrombospondin type 1 motif 10): Weill-Marchesani syndrome 1 (OMIM:277600)
- AIFM1 (apoptosis inducing factor mitochondria associated 1): spondyloepimetaphyseal dysplasia, Bieganski type (OMIM:300232)
- ASXL1 (ASXL transcriptional regulator 1): Bohring-Opitz syndrome (OMIM:605039)
- B3GLCT (beta 3-glucosyltransferase): Peters plus syndrome (OMIM:261540, 49/49)
- BCOR (BCL6 corepressor): Oculofaciocardiodental syndrome (ORPHA:2712, frequent)
- COL2A1 (collagen type II alpha 1 chain): spondyloperipheral dysplasia (OMIM:271700)
- CTCF (CCCTC-binding factor): CTCF-related neurodevelopmental disorder (OMIM:615502, 2/46)
- DDR2 (discoidin domain receptor tyrosine kinase 2): spondyloepimetaphyseal dysplasia-short limb-abnormal calcification syndrome (OMIM:271665, 22/22)
- DHX30 (DExH-box helicase 30): neurodevelopmental disorder with severe motor impairment and absent language (OMIM:617804, 1/12)
- DLG5 (discs large MAGUK scaffold protein 5): Yuksel-Vogel-Bauer syndrome (OMIM:620703, 1/2)
- DYM (dymeclin): Dyggve-Melchior-Clausen disease (OMIM:223800)
- DYNC1H1 (dynein cytoplasmic 1 heavy chain 1): cortical dysplasia, complex, with other brain malformations 13 (OMIM:614563, 1/1)
- FBN1 (fibrillin 1): Weill-Marchesani syndrome 2, dominant (OMIM:608328)
- FGD1 (FYVE, RhoGEF and PH domain containing 1): Aarskog-Scott syndrome, X-linked (OMIM:305400, 22/22); Aarskog-Scott syndrome (ORPHA:915, very frequent)
- FGFR1 (fibroblast growth factor receptor 1): osteoglophonic dysplasia (OMIM:166250)
- FHL1 (four and a half LIM domains 1): Uruguay faciocardiomusculoskeletal syndrome (OMIM:300280)
- GNS (glucosamine (N-acetyl)-6-sulfatase): mucopolysaccharidosis type 3D (OMIM:252940, 1/3)
- GPC3 (glypican 3): Simpson-Golabi-Behmel syndrome type 1 (OMIM:312870)
- IFT80 (intraflagellar transport 80): asphyxiating thoracic dystrophy 2 (OMIM:611263)
- IHH (Indian hedgehog signaling molecule): brachydactyly type A1 (OMIM:112500)
- KDM6B (lysine demethylase 6B): neurodevelopmental disorder with coarse facies and mild distal skeletal abnormalities (OMIM:618505, 4/11)
- LBR (lamin B receptor): Greenberg dysplasia (OMIM:215140, 2/3)
- PIGA (phosphatidylinositol glycan anchor biosynthesis class A): multiple congenital anomalies-hypotonia-seizures syndrome 2 (OMIM:300868, 1/2)
- PIK3CA (phosphatidylinositol-4,5-bisphosphate 3-kinase catalytic subunit alpha): CLOVES syndrome (ORPHA:140944, frequent)
- PPP2R3C (protein phosphatase 2 regulatory subunit B''gamma): gonadal dysgenesis, dysmorphic facies, retinal dystrophy, and myopathy (OMIM:618419)
- PRKAR1A (protein kinase cAMP-dependent type I regulatory subunit alpha): Acrodysostosis 1 with or without hormone resistance (OMIM:101800)
- PTH1R (parathyroid hormone 1 receptor): Eiken syndrome (ORPHA:79106, frequent)
- RAI1 (retinoic acid induced 1): Smith-Magenis syndrome (OMIM:182290, frequent); Smith-Magenis syndrome (ORPHA:819, frequent)
- RPS6KA3 (ribosomal protein S6 kinase A3): Coffin-Lowry syndrome (OMIM:303600)
- SLC35C1 (solute carrier family 35 member C1): Leukocyte adhesion deficiency type II (ORPHA:99843, occasional)
- SPECC1L (sperm antigen with calponin homology and coiled-coil domains 1 like): Teebi hypertelorism syndrome 1 (OMIM:145420)
- SRRM2 (serine/arginine repetitive matrix 2): intellectual developmental disorder, autosomal dominant 72 (OMIM:620439, 6/22)
- TBL1XR1 (TBL1X/Y related 1): Pierpont syndrome (OMIM:602342)
- TOMM7 (translocase of outer mitochondrial membrane 7): Garg-Mishra progeroid syndrome (OMIM:620601, 1/1)
- TONSL (tonsoku like, DNA repair protein): SPONASTRIME dysplasia (ORPHA:93357, occasional)

Phenotype: Broad palm
For children from birth to 4 years of age the palm width is more than 2 SD above the mean; for children from 4 to 16 years of age the palm width is above the 95th centile; or, the width of the palm appears disproportionately wide for the length.
Identifier: HP:0001169
Synonyms: Broad hand; Broad hands; Wide palm
Parent terms: is a Abnormal palm morphology
